Organism: Homo sapiens
Source: Harmonizome dataset COMPARTMENTS Text-mining Protein Localization Evidence Scores
Set type: cellular component
Association: protein-cellular component associations from automated text-mining of biomedical literature
Measurement: association by text-mining

Genes (21):
- FRMPD4 (FERM and PDZ domain containing 4)
- MAPK8IP1 (mitogen-activated protein kinase 8 interacting protein 1)
- SEMA3F (semaphorin 3F)
- RAB17 (RAB17, member RAS oncogene family)
- LIMK2 (LIM domain kinase 2)
- SNCB (synuclein beta)
- DCX (doublecortin)
- ARHGEF7 (Rho guanine nucleotide exchange factor 7)
- STMN2 (stathmin 2)
- LIMK1 (LIM domain kinase 1)
- MRAP (melanocortin 2 receptor accessory protein)
- SLC2A2 (solute carrier family 2 member 2)
- HTR1A (5-hydroxytryptamine receptor 1A)
- TNS1 (tensin 1)
- MAG (myelin associated glycoprotein)
- SYN1 (synapsin I)
- RDX (radixin)
- EPB41 (erythrocyte membrane protein band 4.1)
- MSN (moesin)
- APP (amyloid beta precursor protein)
- CALB2 (calbindin 2)

Set: dendritic growth cone
The migrating motile tip of a growing nerve cell dendrite. (Gene Ontology, GO_0044294)
